Organism: Caenorhabditis elegans
Source: Gene Ontology annotations
Aspect: molecular function
Evidence codes: IBA biological aspect of ancestor; IDA direct assay; IEA electronic annotation

Genes annotated directly (4):
- C56G2.15: enables, IEA
- D2023.4 (Thialysine N-epsilon-acetyltransferase): enables, IDA PMID:15283700; IBA; IEA
- nath-10 (RNA cytidine acetyltransferase): enables, IEA
- Y67D2.5: enables, IEA

Genes annotated directly: enables, IBA (9):
- anat-1
- M7.12
- M7.8
- R05H10.1
- R05H10.7
- R13D11.4
- T10B5.4
- W02D7.4
- W02D7.5

Further genes annotated to more specific terms (27):
lsy-12, C49F5.5, hat-1, mys-2, natc-2, Y38A10A.7, gna-2, F30F8.10, cbp-2, mys-4, cbp-3, eco-1, natb-1, mec-17, pcaf-1, C29F9.6, F54E7.9, natc-1, daf-31, cbp-1, taf-1, gna-1, mys-1, atat-2, ZK1010.10,
F40F4.7, C29F9.5

GO term: N-acetyltransferase activity
Catalysis of the transfer of an acetyl group to a nitrogen atom on the acceptor molecule.
Identifier: GO:0008080
Parent terms: is a acetyltransferase activity
Child terms with annotated genes: aralkylamine N-acetyltransferase activity (8); glucosamine 6-phosphate N-acetyltransferase activity (2); protein N-acetyltransferase activity (27); tRNA cytidine N4-acetyltransferase activity (1); mRNA cytidine N-acetyltransferase activity (1); 18S rRNA cytidine N-acetyltransferase activity (1)
